Angelman Syndrome
Homo sapiens, DisGeNET, curated associations

UMLS: C0162635
Class: Disease or Syndrome

Associated genes (4):
- UBE3A (ubiquitin protein ligase E3A): score 1.00; CLINGEN, CTD, GENOMICS_ENGLAND, UNIPROT; 12 papers
- CDKL5 (cyclin dependent kinase like 5): score 0.52; CTD, GENOMICS_ENGLAND; 1 papers
- MECP2 (methyl-CpG binding protein 2): score 0.50; GENOMICS_ENGLAND; 0 papers
- GABRB3 (gamma-aminobutyric acid type A receptor subunit beta3): score 0.40; CTD; 1 papers
